Gene list: Hiv Viraemia
Species: Homo sapiens
Database: Harmonizome dataset DisGeNET Gene-Disease Associations
Link: https://www.disgenet.org/browser/0/1/0/C4087436
Set type: disease
Association: gene-disease associations curated from genetic association studies
Measurement: genetic association by data aggregation from genome-wide association and other genetic association studies

Genes (29):
- AGRP (agouti related neuropeptide)
- ALB (albumin)
- ARTN (artemin)
- CCR5 (C-C motif chemokine receptor 5)
- CCR7 (C-C motif chemokine receptor 7)
- CD38 (CD38 molecule)
- CD9 (CD9 molecule)
- CDK9 (cyclin dependent kinase 9)
- CHP1 (calcineurin like EF-hand protein 1)
- CSRNP1 (cysteine and serine rich nuclear protein 1)
- CST3 (cystatin C)
- DISC1 (DISC1 scaffold protein)
- FAS (Fas cell surface death receptor)
- HLA-A (major histocompatibility complex, class I, A)
- HLA-B (major histocompatibility complex, class I, B)
- HLA-DRB1 (major histocompatibility complex, class II, DR beta 1)
- IFNA14 (interferon alpha 14)
- IFNG (interferon gamma)
- IL10 (interleukin 10)
- IL18 (interleukin 18)
- IL2 (interleukin 2)
- IMPACT (impact RWD domain protein)
- NR4A2 (nuclear receptor subfamily 4 group A member 2)
- NRSN1 (neurensin 1)
- OTC (ornithine transcarbamylase)
- PDCD1 (programmed cell death 1)
- RBM45 (RNA binding motif protein 45)
- TMED2 (transmembrane p24 trafficking protein 2)
- TPPP (tubulin polymerization promoting protein)
